Organism: Homo sapiens
Source: Harmonizome dataset GO Molecular Function Annotations
Set type: molecular function
Association: gene-molecular function associations from curated gene annotations
Measurement: association by literature curation

Genes (14):
- C15orf62 (chromosome 15 open reading frame 62)
- CDC42EP1 (CDC42 effector protein 1)
- CDC42EP2 (CDC42 effector protein 2)
- CDC42EP3 (CDC42 effector protein 3)
- CDC42EP4 (CDC42 effector protein 4)
- CDC42EP5 (CDC42 effector protein 5)
- KCTD13 (potassium channel tetramerization domain containing 13)
- NET1 (neuroepithelial cell transforming 1)
- PKN1 (protein kinase N1)
- ROCK1 (Rho associated coiled-coil containing protein kinase 1)
- RTKN (rhotekin)
- TNFAIP1 (TNF alpha induced protein 1)
- TRIOBP (TRIO and F-actin binding protein)
- WHAMM (WASP homolog associated with actin, golgi membranes and microtubules)

Gene list: gtp-rho binding
Interacting selectively and non-covalently with the GTP-bound form of the Rho protein. (Gene Ontology, GO_0017049)
Link: http://amigo.geneontology.org/amigo/term/GO:0017049
